Glomerulitis (Disorder)
Homo sapiens, Harmonizome dataset DisGeNET Gene-Disease Associations

Link: https://www.disgenet.org/browser/0/1/0/C0017657
Set type: disease
Association: gene-disease associations curated from genetic association studies
Measurement: genetic association by data aggregation from genome-wide association and other genetic association studies

Genes (8):
CXCL10 MPO FCGR3B IL17A NCAM1 IL17F AGTR1 FCGR3A
